Curated Gene Ontology annotations of one organism
Evidence codes: EXP inferred from experiment

extracellular region (cellular component, GO:0005576)
- P34076 (Short neurotoxin 1): located in, EXP PMID:1814007

Organism: Naja christyi
